GO term: cochlear hair cell ribbon synapse
Species: Canis lupus familiaris
Database: Gene Ontology annotations
Description: A ribbon synpase of an auditory hair cell of the cochlear. These ribbon synapses contain spherical synaptic ribbons and lack and arciform density.
Identifier: GO:0098683
Parent terms: is a ribbon synapse
Aspect: cellular component
Evidence codes: IEA electronic annotation

Genes annotated directly (2):
- BSN (bassoon presynaptic cytomatrix protein): is active in, IEA
- CACNA1D (calcium voltage-gated channel subunit alpha1 D): is active in, IEA
